Organism: Homo sapiens
Source: Harmonizome dataset Pathway Commons Protein-Protein Interactions
Set type: interacting protein
Association: protein-protein associations from low-throughput or high-throughput protein-protein interaction data
Measurement: association by data aggregation

Genes (2434):
ZNF676, POLR1E, RPTN, PSAT1, STOM, NANS, MET, SURF6, DHX29, BCAP31, NHERF1, TBKBP1, UBL4A, RPL5, MYO15B, DNM1L, PIK3R1, GTPBP1, SHC1, OTULINL, TRIM28, DHRS2, IRF2BP1, MAGED1, SDHB,
ATM, ANAPC1, NSMAF, ATG16L1, DNM1, DRG1, FN1, ZCCHC8, EEA1, OSGEP, JDP2, TRIM21, H1-1, QKI, TNPO2, SRPRA, H2AX, MYL4, ALDH2, VPS35, DDB1, RPS3A, COLGALT1, KARS1, ARG1,
SMC4, PMVK, MRE11, EIF1AX, NME1, GPRC5A, KIF21A, VPS41, BABAM2, ARF4, HSPA4L, CTSD, RBBP7, TPM1, SRPK1, RAB3GAP2, THOC6, THOC2, DAB2, TOP1, GNL2, ERLIN2, ACTA2, YY1, ARID1A,
EIF3B, HRNR, HEBP1, MED14, ACAA1, PRKAB2, DYNLL2, IFIH1, ATG2A, KRT85, SMAD3, CCT3, TOP2A, VHL, LGMN, LRRC47, FER, KRT76, RPL37A, RAB10, RPL36AL, KIF5A, LGALS3BP, TRIP12, EIF4G1,
NUP153, AFG2B, COQ8A, RPL10A, HNRNPCL1, SNRPE, NOP2, SNX3, MATR3, XPO4, PLRG1, PPP2R2A, ALKBH7, AIMP1, CDK3, XRCC4, H2AC21, SERPINB13, DIS3, USP11, ERAL1, DNAH2, CHLSN, TUBA3E, ANXA4,
CLASP2, C8orf33, HNRNPH3, NOMO2, PLK1, CKAP4, SUPV3L1, ATP1A1, MED17, TCP1, NACC1, NOP56, ACTN3, DSG1, PSMA1, KTI12, PARP1, PIM1, AZI2, POTEF, TUT4, HSPBP1, EIF5B, KPNA2, PCMT1,
MED23, MTA2, SDF4, PSMD6, MSN, COPB2, STMN1, ATP5MG, FUS, CLTC, PPP2CA, PRKACB, ARNT, TTLL12, IDH2, ARHGAP1, PCCB, DLGAP4, ATP1A2, TNPO1, XPO6, CMAS, PA2G4, IARS1, IMPDH2,
RTRAF, HSPA12A, NR2F2, MARK1, RDX, METTL13, RPL32, FDFT1, RPSA, WASF1, RPN2, NAP1L1, ZRANB2, INTS12, PSMA4, CSE1L, LARP4B, INTS8, ENO1, ABCF3, PDHA1, HEBP2, BAG4, RPL36A, CARS1,
WDR45B, CSN2, PRPF31, SUGP2, RPS6KA6, MAP3K7, ATXN10, TRUB1, SF3A1, PDCD10, YWHAE, APEX1, ZC3H18, SAG, NUDT21, CAPZA2, TRAP1, INTS13, NRDC, ACAT1, DHX15, MAP1LC3B, ARHGEF11, CCT7, DDX54,
LIMA1, R3HCC1, RXRB, MOB1A, RPS21, JUP, MYO6, PTCD3, NUDC, GPC6, ATP1A3, SACS, AP1G1, SENP3, RBM3, WASF2, SERBP1, MYH7B, BYSL, DDOST, TP53BP1, RPS6KA4, EIF2A, PRDX4, GSTP1,
POLR2H, HNRNPC, ACTC1, ANXA2, HDAC6, RBM17, PABPN1, POLDIP2, AKR7A2, DNAJC10, NOM1, S100A11, ACAD11, NSUN2, ATP2B3, CDK9, KYAT3, HLA-B, CLCF1, H3C2, MAP7D1, RAVER1, GMPS, FOXK1, DYRK2,
UCK2, TUBGCP3, SNRNP40, TBL2, GPS2, GNB4, PSIP1, POLR1F, UBN1, TOMM70, ACTL6A, LAMB1, AQR, MSH2, GYG1, FAM120A, ALDH1L2, TOMM34, IGKC, LDHA, PARVA, HMGB2, TPX2, DSC1, POF1B,
LUZP2, PSMC5, RPL34, KPNB1, H2AC12, PROSER2, RPL7, HSP90B1, STK10, VPS4A, ATP2A3, FLCN, YWHAH, ESYT2, DCAF1, KRT75, H2BC9, PRKCD, TXN, ILKAP, HBS1L, ACADM, CAP1, RBM34, UTP3,
MYOCD, FLII, HTATSF1, JUN, RPS19, ELF2, CRKL, ABCD3, KRT31, VAMP8, ZFP91, RBM47, CNOT12, CTNND1, CBR3, RFC2, OFD1, CALR, A2M, KRT6B, PPP1CA, KRT13, GLYR1, TIMM13, RECQL4,
CYRIB, MDH2, DNAJA2, LDHAL6A, KBTBD6, RPS23, ATL3, MRPS2, EPPK1, CNOT3, MYH9, THAP1, HYOU1, RPL6, USP24, ATP5F1B, CNOT11, TGM1, PSMA6, MRPS11, MAP2K7, DYNC1I1, DLD, MYH4, RBM25,
PLS1, FAF1, PDE4D, MED12, ECT2, PAK4, LGALS1, PYCR1, CBL, SERPINB12, POP1, HSPA8, TRIM25, NELFB, MTHFD1L, USP7, HR, RPS20, TAF9, DYNLL1, RPL7A, PFKM, H2AC4, RPF2, RAB1A,
VASN, ESR2, KRT24, WWP1, TBC1D2B, CLGN, DDX50, BCLAF1, PSPC1, PSMD3, S100A16, DPM3, ATP2A2, RPL38, MRPS28, KIF5C, DNM2, HNRNPR, RAB39A, CSDE1, HSP90AA2P, FYTTD1, MAPK1, ALDH1B1, CSTA,
PTBP1, LUC7L3, RPS7, MIDEAS, MRPS5, DYNC1LI2, PRPF19, TUBA1C, FANCD2, PTPN23, DNM3, RPL27, PSMB1, MYH7, UBE2O, ERG, HEATR4, GGH, SLC3A2, PPP2R2D, GTF3C2, CHERP, H1-5, ICAM1, STAT5B,
ZNF638, PTGS2, CAMK1D, POLR1C, CUL1, PRXL2A, SNAPC4, TARS2, ASAH1, NUP93, MTHFD1, HDAC5, MVP, BCAS2, POLR3E, GRB2, KRT10, WBP4, CAPRIN1, DCTN1, NUCLEOLIN, PARVB, VSIG8, BTAF1, FLNB,
FLNA, ACSM2B, IPO9, SEH1L, PSMB5, LSM12, BOLA2, MAP2K4, NRIP1, FAR1, KRT6C, GAS7, PTGES3, SEPTIN9, MRPL19, HPRT1, TPR, PTPN11, KCNAB1, SUB1, SLC25A3, CCT4, PSMB2, RPS16, MFAP4,
HNRNPA1L2, CIZ1, RPL26L1, KRT16, RPS6KB2, RNF32-DT, TIA1, NUP210, PICALM, XPO5, ACTN2, KYNU, TMC1, PRPF39, DDX1, DDR1, EPN1, EMD, MLF2, LLGL1, PSMA3, KLB, NIBAN1, DOK6, SEC31B,
ATP5MK, CTNNB1, LYPLA1, RPL3L, PIK3CA, RPL17, MRPS31, HBA2, GPI, TUBB2A, WDR36, TLN2, DUT, HSDL2, EEF1G, IQCB1, DSG4, GOLGB1, YEATS4, PCNT, VCP, LRPPRC, AKAP8L, LGALS7B, SPOUT1,
CHD3, IL25, CUL4B, RPN1, IQGAP3, USO1, MRPL45, MOV10, CALCOCO2, RBM45, EPDR1, TIMM23, HMGA1, MAPK14, ATXN2L, UTRN, NFIC, DYNC2H1, LRRC1, RPS15A, EXOSC3, PNN, MAP1S, OGDHL, ALDOA,
DNAJB1, HNRNPUL1, SUMO1, MAGED2, TANK, AFG2A, CPAP, SLC25A1, MAPK8, PPP1CB, SNRPA1, ADK, RARS1, H2BC14, TAGLN2, PHB1, HK1, VDAC3, STK38, PRPF6, ARRB1, ADNP, NUP155, RPL15, AP3D1,
HSPE1, RPLP2, MYO1F, KLC1, ARL2, SUPT4H1, DDX5, BUB1, ARR3, SLK, TRAFD1, PPID, KRT15, NME2, VAPA, BCL2L2-PABPN1, SLC25A10, TPM3, WRNIP1, TPP1, PIK3CB, EXOSC9, OLA1, HSPD1, CAND1,
ATP4A, NIF3L1, PARP4, PCM1, ARF5, ECPAS, SLC25A33, CCDC106, RCN2, SRP14, MRPL43, KRT35, APEH, KRT78, CARD9, CDC5L, EIF3D, PC, ARGLU1, NSUN5, EXOSC1, CDC16, GART, GMPPA, RFX1,
IKBKE, DOK1, GRK3, BZW2, ZFR, NAA10, SNRPA, CCT5, DPM1, SSR1, RO60, MCM4, PRPF8, MED12L, PAK5, CSTB, DDX3Y, SERPINB4, PEF1, POLR1B, TTK, CCT6A, SDC3, SAMHD1, CAMK2G,
COL1A1, PRDX3, SCYL2, HSP90AB2P, CYCS, POLD1, RPL18A, NAT1, TIMM50, HDHD5, SNU13, PABPC1L, RASSF1, HNRNPL, DHX9, ALB, DDX20, SEC24A, STAG1, LMNB1, JUND, NEK9, KIF2A, SARS1, TIMM44,
DIDO1, LAS1L, ARHGEF7, SLIRP, WEE1, PGK1, GAR1, HSD17B12, USP39, ATF7, NCAPD2, CCDC85C, FSCN1, EIF3CL, AIFM1, DMAP1, HNRNPA2B1, EIF2S3, CPNE3, PFDN2, SIK3, RNF2, PURA, CALM1, NOP58,
GNB2, SERPINB2, SLC16A1, CHEK1, TLE3, RNF130, RPS29, PKN2, ACTN4, STAU1, FANCI, CNP, THOC1, KRT27, STK33, H2BC18, RAP2C, DTD1, YWHAG, ARCN1, CYB5R3, STAB1, GRPEL1, DDX47, MAPT,
UBD, RPS2, TRA2A, ETF1, USP10, GTF3C1, PDPK1, COPG1, UGDH, EIF3A, PRKCZ, RRP12, DNMT1, LRRC40, EEF1A1P5, SFXN1, CSTF3, CKAP5, HBZ, SLC7A6, NDUFS8, CHD4, PDLIM7, H2BC3, VTN,
SQOR, RAB7A, ARPC2, SRPK2, M6PR, OGDH, MRPS27, ANP32B, ARAP1, PPP4C, RPS25, ITGB1, YAE1, RPL22, SSRP1, GSTK1, ATP1A4, CHMP2A, EIF3L, CAD, HAT1, S100A8, RPL14, THEM6, RPL13AP3,
LCK, PSMD2, SSR4, SPEN, RPL29, ITSN2, MLKL, EPB41L3, ACACB, DCTN2, ANXA7, PABPC5, CCT8, TIAL1, STAG2, CAPNS1, CNN1, NXF1, YTHDF2, PRKAA1, RNH1, EIF2S1, GNAI3, SQSTM1, SDCBP,
SLC25A11, PHF5A, NFKB1, BAG6, WDCP, RRP1, SRSF11, ATP2A1, TFAM, PAFAH1B2, GLRX3, NCAPG, PDXK, MLEC, WDR1, DLX4, BMP2K, SYNE1, LPCAT1, SKIC3, SLC25A24, TUBA4A, G3BP2, DTYMK, ELMO2,
LARS1, UACA, POTEE, DDX24, ACLY, CHCHD3, OXSR1, RBM12B, PRSS1, NPM1, TP53, GNL3, ROCK2, MAP1LC3A, TUBB3, RBM14, SMC1A, H2BC5, CHM, LYPLA2, NR2C2, GNB1L, HNRNPUL2, DDX46, PPP1R12A,
RPL35, CPSF6, CAMKK2, KRT7, CDK13, CD2AP, STK4, CUL2, EEF1B2, RBBP4, UBR4, MYO18A, H2BC17, ACTR3, ARFGEF2, RHBDD2, GEMIN6, KATNAL2, USP34, NCCRP1, DOCK1, WIZ, NIPBL, VPS33B, SAFB2,
RPS5, KRT1, EIF3I, GTPBP4, SMARCAD1, INPP4B, CTPS1, UCHL5, AGFG1, CPSF2, THRAP3, NISCH, MCCC2, PRKAG1, CBX3, HCFC2, MRPL12, CARD10, MRPS21, KANK2, PDCD6IP, HNRNPDL, BLVRB, TUBB, USP48,
PBRM1, RPL13, TICAM2, SAR1B, HIC2, CANX, PPL, PSMC4, EDC4, SLFN5, DDX27, FUBP3, VARS1, TRMT1L, ACTG2, DARS1, PPIL1, ETFA, IKBKG, NIPSNAP2, RPL30, PYGL, HBG2, DDX19B, KHDRBS1,
EIF2D, KRT9, MACROD1, TUFM, RFX5, SGPL1, COASY, COXFA4, WDR6, UPF1, SLC2A1, H2AC7, DHX8, U2SURP, BLM, KTN1, DOK7, DGAT2L7P, MED30, PABPC4, PIK3R3, PRDX1, HADHB, CDK5, SMARCC1,
HIP1R, SRI, HSPA1B, LYPLAL1, PGM3, NUFIP2, MRPS9, NOLC1, MSI2, RBBP6, PGAM5, SF3B3, ITPK1, HSPA4, G3BP1, BRI3BP, HSP90AB4P, HSPA7, LDHB, ATP9A, ATP6V1A, WDR62, ACOT8, RBM22, EIF5A,
MCF2L, XPO7, LRP11, AKAP9, H1-10, GTF3C4, GSPT1, SNW1, ATG3, ARHGAP21, RBM15, SMAP1, UBL5, COPS5, FKBP4, CWC27, MYLK2, GFPT1, RPS13, HSP90AA1, WDR5, ESR1, SNRPC, SSBP1, YWHAZ,
PES1, TCERG1, IPO8, PGRMC1, PRP4K, DYNC1I2, KPNA1, MTDH, ARHGEF2, STON2, SMC3, CTTN, ZSWIM9, CGN, S100A9, ZNF346, MARK3, ZBTB7C, TMED2, PHKA2, AMPD1, PLOD3, RUVBL2, PABPC1, PIN1,
RPS27, MDN1, C18orf32, RPS4X, AHSA1, PSD4, EXOC5, IQGAP1, ASPH, PPP2CB, EEF1E1, LARP1, HP1BP3, LMAN2, MRPS17, MTA1, LRWD1, CAVIN1, DHX57, CPSF3, AP2A1, QPCT, DCD, PUM1, DDX19A,
PNP, CD81, WDR18, PRMT5, KIF11, RBM28, PRKCSH, CD4, MAGEE2, UNC45A, INTS3, SKA3, KEAP1, CLINT1, GSK3A, RBM10, GOLGA7, EBNA1BP2, OTUB1, INTS6, SF3A3, WDR11, MBNL1, AGO1, GAPDH,
CLIC1, RPL31, NOP10, SRPRB, ADAR, PRDX2, GIGYF1, FLG, HIP1, MARS1, HERC5, UTP18, FXR2, AP3B1, IK, GPC4, OBSL1, APOE, SND1, RPL12, RBMX, ERCC1, H2BC13, IQGAP2, SEPTIN7,
GABARAP, PLS3, NUAK1, KIF5B, DAP3, CDCA4, IRS4, EPS15L1, CPNE1, MAP3K11, POLR2A, EIF4H, CNTRL, CLTA, GYS1, DECR1, ANKFY1, TTN, NSF, HSP90AA4P, LUC7L2, RAN, AARS1, MGME1, PACS1,
RMDN3, PPT1, TMED7, ATG7, POLR2C, ENAH, TMPO, POLR2E, SNRPF, PWP1, SRPX, DDX42, LCP1, EPRS1, PPP2R5E, RPS27A, UBE2NL, PFKFB3, CLTB, FIS1, GM2A, BUB3, STT3A, POM121, IGF2BP2,
RACGAP1, YWHAB, UBE2L3, CENPF, TMED10, RBBP5, RRM1, MYG1, MAD2L1, SNRPD2, POGZ, ZC3HC1, FERMT1, HIGD1A, IKBIP, NELFCD, PRKAR2A, ARHGEF12, SREK1, GNAI2, SFI1, SYMPK, PAK1, NPEPPS, EIF2B4,
TOGARAM1, RBMXL2, AP2S1, UBA1, KRT14, CLTCL1, MTAP, MYL6B, IGHM, TSR1, ELP1, DPYSL2, RFC1, SNRNP27, SCRIB, LMO7, MEX3C, KRT18, CUL4A, GLA, MCCC1, TUBB4B, COPS6, RALY, CAPN1,
TPI1, ACTN1, EGFR, AKAP8, RPL7L1, AAK1, PPIH, FNTA, AGO2, TUBB4A, PRKDC, UBE2N, NIP7, SNX12, PRH2, DDX21, SLC25A22, NCOR2, PSMD4, RAB35, NOMO1, MMP2, PEBP1, SMCHD1, RACK1,
LIN7A, NUMA1, PGGT1B, FNIP1, ACTR1B, RAB33B, FAM151B, CEPT1, SCO2, FKBP8, MED27, ZNHIT3, RAB11FIP5, PSMA5, RIOK1, PPM1B, RPS27L, MLH1, UNC80, PSTPIP2, PDHB, H1-3, SRM, BICD1, ATP6V1G2,
TEX10, GSN, COX6C, TNIK, EPB41L5, RBM4B, PLAA, MRPL44, KRT81, PPP2R5C, FIP1L1, SFPQ, ZMPSTE24, CYFIP2, ADCY5, VPS45, SYNGAP1, HMGB1, DGKE, GNAS, KRT4, SEC61A1, AGL, LPCAT2, MAP1B,
ABCF1, COPG2, EXOSC4, U2AF1, DYNC1H1, FERMT3, HELLS, ARSB, DNAJB11, NDUFB4, PSMA7, KRT33B, TMX1, RPL10L, STIP1, PPIA, ABAT, TF, HNRNPLL, CEP250, COPB1, WDR26, DNAJA1, RPS14, OGT,
UBB, SCAMP3, UBE2M, RING1, SCFD2, ZNF207, NIPSNAP1, VTA1, TCEAL1, PRKN, XRCC5, ACO2, TAB1, PTK2B, RRS1, ERCC6L, HCFC1, DCUN1D1, TNFAIP2, NUP133, PFKL, CIRBP, CHTOP, SEC22B, CLNS1A,
GALK1, MYH1, ARHGAP4, KIF4A, ANK2, VIM, EHD1, SFXN3, KRT73, EEF1A2, TMED1, DIAPH1, GRWD1, PRKCA, ZWILCH, MRPS6, DOCK7, AGRN, PCBP2, YBX3, IKBKB, ATP2B1, RAP1B, NUP214, MED4,
NUP107, BEND5, RCOR1, NBPF8, BSG, NAA38, ARHGAP17, SDF2L1, ACTR2, PRCC, PRR4, PDCD6, DDX23, SPTBN1, ATP5F1C, NBR1, CLPP, TNKS, EPS15, MYH10, SNRPD1, LIMS1, STXBP2, CORO7, SNUPN,
MBD3, CHD1L, SEC31A, KCNH2, RPS24, NEDD8, SRRT, PLEC, ANXA11, ATP6V1B2, DKC1, OPA1, ABCD1, PPP2R1A, SRSF2, GNB1, TUBGCP4, APBB1IP, PRKAG2, ELOC, KRI1, PSMD13, ALDOC, SSUH2, MPG,
APOB, RPS28, ZC3H4, RRP1B, EZR, CDC42, SUMO2, ATP2B2, ATR, IDH1, H2AC13, RPS11, ALG1, MAPRE1, POLE, TECR, EIF2S2, FBL, PURB, LAGE3, EXOSC6, PRRC2C, MRPS35, RUVBL1, SLC25A21,
DSP, ZBTB1, EIF4A3, S100A2, POLR3D, RPS4Y1, HTR7, CDC20, PPP6C, SLC1A5, PABPC3, KDELR2, RBM43, TRIP13, PCNA, QARS, MYO1C, KRT17, CSNK1A1L, VPS33A, SSR3, STAT3, TBL1XR1, CSNK1A1, CARM1,
PSMD11, PCF11, EPS8L2, CSNK2A2, YARS1, TSR2, PTBP2, SNRPB, RANBP1, KCTD12, SLC7A5, RCBTB1, DHCR24, ANAPC2, AURKA, SHOC2, MORF4L2, ABCE1, RPL36, TTC21B, ITCH, BCKDHA, TRIM11, ADRM1, ARF1,
H3C15, ZYX, RPL18, HSPH1, KDM1A, MYL12A, LBR, LZTR1, KRT6A, LTV1, KANSL1, GEMIN5, DOCK5, IGF2BP1, TOR1AIP1, HNRNPU, ARPC3, OPLAH, IQCH, PSMC2, EIF2AK2, SPR, EWSR1, DBN1, PRPF3,
EXOC3, EEFSEC, MYCBP2, CDKN2AIP, ESYT1, MMS19, PIK3R2, GEMIN2, H2BC26, SURF4, TP63, NEFH, PSMD7, INTS1, DIMT1, DICER1, RPL28, SF3B4, SCAP, SLC25A19, CAPG, GP1BB, RPL8, GARS1, ALDH3A2,
CUL9, CDK1, SRSF10, UBE3C, H2AC20, MAT2A, APRT, ERLIN1, SMARCA4, RNMT, GTF3C5, RFC3, POFUT2, PSMB6, GUCY2F, AGK, RPL23A, RPS8, POTEKP, UBAP2L, HNRNPM, SMARCA2, CUL5, USP9X, SMAD6,
HSPA6, RAB15, PXN, ALDH9A1, KIF27, SRP54, PSMC6, NAP1L4, DPF2, DDX17, SUMO3, P4HB, HAX1, TUBB8, FAF2, SLC39A7, TBK1, ABCC5, H2BC7, XPO1, PCBD1, GCC2, PRPF4, MCM2, F8,
RPS6, RIF1, TMEM160, RAD21, HSD17B4, DOCK2, AP1G2, NSDHL, VDAC2, CDK7, SPCS3, RPS6KA1, PUS1, DLAT, RPL23, SPG7, IGF2R, IARS2, GOLGA4, SHMT1, WWP2, TUBAL3, WDR77, PSME3, UQCRC2,
ERH, LENG9, FEN1, RFC5, KRT3, TNK1, CNDP2, LIN28A, PSMC1, MED16, CYLD, KRT77, FBXO22, CHMP4B, PPP6R3, YME1L1, STAT1, YLPM1, SF3B2, PRKAB1, ILF3, GNA13, TMOD3, GNA12, EP400,
UBR3, SYK, PAFAH1B3, PAN2, RPS9, HNRNPF, GOLGA2, SNRNP200, DDX3X, PCK2, GCDH, HARS1, MYBBP1A, ACSM3, MAP3K1, IRGQ, HEATR3, AURKB, EEF2, NCOA3, DST, GEMIN4, H2AC6, SLC25A6, ANKRD17,
SUN2, FLOT1, ATG4A, STK3, SPTLC1, AIMP2, HNRNPA1, KRT32, UBC, PREPL, BID, TGM3, SKIC8, RPS17, GRK2, PLIN3, MCM3, MOGS, H2AC14, LEO1, H3-3A, NEDD4, SMN2, NF1, MELK,
SART1, HAUS2, TSG101, PCK1, ATG4B, SRP68, CTNNA1, RPLP1, LONP1, AP2A2, MSH5, CCAR1, SCCPDH, FAM91A1, NQO1, EIF4EBP3, UBA7, SRSF9, NDUFA8, G6PD, PELP1, SFN, OSBPL8, MYL6, XPOT,
RPL19, RBM4, NUP37, NEBL, CYP4Z2P, PRKRA, WDFY3, FTO, VCL, MRPS14, DEPDC7, ZBTB4, KIF2C, DAZAP1, FUBP1, ACP1, SRSF1, MTA3, GNA14, RANBP6, YWHAQ, EIF3M, PFN2, PGAM2, NCOA5,
MEPCE, EXOC7, SF1, IST1, FOXK2, FMR1, SLC25A4, ITGA4, H1-2, LDLRAP1, CBX5, AGPAT5, TUBA1A, DNAJA4, H1-4, BZW1, SMTN, TAF15, RPL24, ATRX, PPM1D, VASP, NR2F6, H4C6, H2AZ2,
DDX39B, CDC73, PSMC3, HEATR1, SART3, RPA3, ESD, STUB1, UBA5, PIK3C2A, VRK1, EEF1D, ILK, TANC2, CDK12, PYGB, PPP1CC, SKA2, DLST, RTCB, HDAC2, H2BC12L, PDIA3, ATP5ME, PPA2,
TUBA3C, H3-4, XRN2, IGKV1-5, TTBK2, SNX2, DEK, CAPZB, AGO3, CWC15, ORC2, TAF12, PPFIA1, HSPB1, HDAC1, RPS12, AZGP1, SEMG2, ELAVL1, SPTBN2, EIF4B, PTBP3, U2AF2, SMC2, LSM3,
MAP2K3, SLC25A12, DAGLB, COPE, PPA1, STRBP, RPL21, RPL3, INPPL1, AHNAK, H2BC12, SRP19, MAP1A, TLN1, CDIPT, TUBGCP2, NCKAP1L, MACROH2A1, SPRR1B, ZNF510, NCOA7, MAIP1, RSL1D1, SRSF7, GTF3C6,
MAP2K2, ATP5MF, MRPL17, PUF60, RAB1B, RPA1, RIMS2, ZNF326, NUDT16L1, ANXA6, SLC25A5, ATAD3C, MED1, HSPA9, CKB, PI4KA, APOBEC3B, MYO1B, ALYREF, VPS36, GMDS, PPP2R2B, RBM15B, SMARCC2, TUBB2B,
ADAMTSL4, MICOS13, SIK2, NUP88, CFL1, YBX1, TUBG1, MYH13, KRT82, KHSRP, SEC24C, CDK2, TNK2, H2BC11, MRPS15, PAXIP1, GSDME, ATAD1, CUL3, RANBP2, UPF2, EIF3K, SUGT1, PRKCI, DOCK8,
TAF5L, DNAAF4, CNBP, ACACA, TBC1D15, EIF3H, STOML2, CDK4, LRRK2, PAICS, SCAF8, PHB2, UBR5, PSMD1, SMARCA5, NDUFS1, ACOX1, ECH1, DYNC1LI1, H2AC19, LYAR, BRD7, MLLT1, RPS10, SEC23A,
EIF4G2, SMARCB1, SRSF6, H2BC15, CORO1C, LARP4, MPP2, TEFM, NUDT1, NAT10, HBG1, SNRPB2, TCOF1, NEK1, MME, NCOR1, TFRC, XPNPEP3, PFKP, KLHL12, SIN3A, SKA1, SPCS1, CPSF7, CLASP1,
SEC23B, LSM2, SEC11C, ASNS, DDX6, CDC42EP1, FLOT2, PFN1, RFC4, DDX41, FHOD1, SF3B1, CPT1A, IDS, HNRNPAB, IPO5, AP2M1, RCC1, HAUS7, COPRS, YES1, ETV6, EHMT1, SSB, ARFIP1,
TUBA1B, PRPF38B, SET, DCPH1, BUB1B, ATIC, AP3B2, PHGDH, FASN, GABARAPL1, EXOC2, STRAP, MAP4, H2BC21, EIF4G3, PLA2G7, MAMDC2, SERPINH1, RPS6KA2, ILF2, ENO2, NKTR, WDR33, TOP2B, CAPZA1,
EEF1A1, SRSF5, HNRNPK, SNRNP70, PCBP1, PLCB3, ANP32A, PSMA2, SNRPD3, NASP, SHROOM3, ATP6V1H, NDUFA2, EIF6, CPSF1, MTREX, SEC11A, RCC2, TNRC6B, LETM1, ACTA1, GAK, KRT80, UBE2S, VCAM1,
DHX16, CYRIA, PRKAA2, NCSTN, SMURF2, MYO1E, FYCO1, PIGK, PSMD12, CHI3L1, RPS26, HNRNPH2, SEC24B, CLPX, CALML5, PKN1, ATP2B4, HNRNPA3, LRRC15, EHD4, BRD2, GOT1, TRRAP, ULK3, CDC27,
DHX36, HNRNPA0, CYP2C8, SCYL1, MRPS23, EIF3E, MTHFD2, CAMK2D, KNL1, API5, KRT71, RAB5C, FTSJ3, POLR1A, SEC61B, IQSEC1, EIF4E, CCNT1, HACD3, SPIN1, HUWE1, MARK4, SF3A2, NFKB2, NBN,
STAT2, CTSH, ACTG1, ARRB2, AHCY, INA, PPP3CB, SPIN3, SPINDOC, SMARCE1, GRSF1, NUP188, HLTF, SCN1A, RPL10, NUP205, EXOSC10, LACTB, NRG1, WNK4, PKLR, NCLN, ACIN1, RAC2, ATP5F1A,
TOMM22, RPS18, CTPS2, IGHG1, C1QBP, RNPS1, RANGAP1, GSK3B, CDSN, ARPC5L, CBS, LYZ, AAMP, ITGB2, PAIP2, NTPCR, BRD4, SPCS2, MRTO4, GNAL, RNF17, PSMD9, PUM2, ZC3HAV1L, CNOT1,
MARK2, PRDX6, TENM3, CS, PPP2R1B, BAIAP2L1, EIF3F, TUBA8, CAT, ALAD, TRPV4, GATAD2B, SERPINB8, LANCL1, COL8A1, SIRT7, RPL13A, IGHG2, CSNK2B, GNAT3, STK31, CHCHD2, TARS1, UMPS, LRRC59,
LRRC8C, NDUFS3, MIF, SERPINB3, DHCR7, TWF1, GOLGA3, SACK1H, FERMT2, CENPE, RAD50, TARDBP, SDHA, VMAC, COPS3, COPA, FXR1, RPS6KA3, SHMT2, RPLP0P6, DHX30, MDH1, RPL4, SERTAD4, ACSL5,
DGKZ, GULP1, MORF4L1, PRKACA, BRD8, DNAJC7, CAPN2, NCAPH, USP15, SMARCD1, HADHA, SPTAN1, IGSF8, SRRM2, PSMD5, TTC9C, F7, PDIA4, DDX18, TKT, EXOSC2, MFAP2, RPS3, AP1B1, RAD18,
GLUD1, H1-0, SIPA1L2, EIF5A2, DNAJC13, S1PR5, NKRF, MYO3B, ARPC4, NUP160, TYMS, IPO7, ORC3, MTPN, SH3BP1, SNRPG, IGF2BP3, HDLBP, LAMB2, NAA15, TIMMDC1, MACF1, OAT, SRP72, UBE2Q1,
CNN3, TFG, KRT5, PRMT1, AFDN, MAD1L1, KRT8, PELO, HSPA1L, GTF3C3, CPSF4, MAPKAPK2, SEC63, KRT19, TUBB1, ALDH8A1, ARHGEF1, CYFIP1, CSNK2A1, RPA2, TRIM41, SYNCRIP, RAE1, BCL7C, UTP14A,
HNRNPD, NQO2, NACA, GABARAPL2, ANAPC5, CHD7, UBA52, LRRFIP1, FLNC, PPM1A, CLP1, NUF2, AP2B1, CCNB1, BSN, MYH14, FKBP1A, VPS13D, ASB2, CTSA, EIF3G, XRCC6, MEMO1, SETX, EXOC1,
RBM7, MAP3K14, SRRM1, SAFB, KMT2D, MRPS22, PKP1, AFG3L2, HIRA, ACTBL2, HSD17B10, WDR48, RRBP1, PCCA, TRIM45, NIBAN2, EIF2AK4, DDA1, HNRNPH1, WASHC5, MYL1, RNPEP, RBM39, VDAC1, ATAD3B,
ACTB, UBTF, MYO1D, HSPA5, PPRC1, FARSB, RPL27A, GFPT2, ANXA1, PSMB4, DNAJC9, WAPL, SRSF3, H2AC25, EIF3C, IGHA1, NAPA, RAC1, SRP9, ARHGEF6, SGO2, PGM2, ITGA5, TMEM33, PKM,
YTHDC2, TAOK1, PLOD1, NONO, EIF4A2, CSK, SRSF4, KIFBP, S100A7, PRPF40A, SLC25A13, YBEY, COA6, TMED9, GFAP, FLG2, CHUK, RNASEH1, RPL11, CCT2, PDIA6, HK2, ATAD3A, MCM7, FARSA,
GTF2B, GLO1, CDC37, ITGB4, ERP44, CHD8, TRIM24, ACTR1A, STK24, PAK1IP1, PSMD14, NDC80, JUNB, PRPH, ZC3HAV1, BABAM1, ALDH18A1, EIF4A1, RASSF5, VPS51, IMMT, DDX39A, PIK3R4, KRT2, RPL26,
GTF2I, ERGIC3, ZNFX1, RPL35A, DSC2, TOX4, CC2D1A, LETM2, COIL, CNOT10, ANLN, AK2, TUBB6, CLN6, MKI67, TSLIG3A, PKP3, SUPT16H, KIDINS220, FAU, PIP, MAP7, MSH6, CACYBP, MCM6,
EFTUD2, HBE1, KMT5C, STBD1, MCM5, LMNA, EXOC4, BRIX1, DNTTIP1, BAZ1A, CDC23, ACAD9, H2AJ, ATP5PO, MED24, HSP90AB1, LAD1, WBP2, ZNF512B, BAG2, DIAPH3, MED13, NCBP1, ANKHD1, GCN1,
NOC3L, GNAO1, GANAB, GNB3, GATAD2A, DENND3, RAP2B, ANAPC7, HERC2

Gene set: RPLP0
ribosomal protein, large, P0. Ribosomes, the organelles that catalyze protein synthesis, consist of a small 40S subunit and a large 60S subunit. Together these subunits are composed of 4 RNA species and approximately 80 structurally distinct proteins. This gene encodes a ribosomal protein that is a component of the 60S subunit. The protein, which is the functional equivalent of the E. coli L10 ribosomal protein, belongs to the L10P family of ribosomal proteins. It is a neutral phosphoprotein with a C-terminal end that is nearly identical to the C-terminal ends of the acidic ribosomal phosphoproteins P1 and P2. The P0 protein can interact with P1 and P2 to form a pentameric complex consisting of P1 and P2 dimers, and a P0 monomer. The protein is located in the cytoplasm. Transcript variants derived from alternative splicing exist; they encode the same protein. As is typical for genes encoding ribosomal proteins, there are multiple processed pseudogenes of this gene dispersed through the genome. [provided by RefSeq, Jul 2008] (NCBI Entrez Gene Database, 6175)
Link: http://www.ncbi.nlm.nih.gov/gene/6175
